GO term: cranial nerve morphogenesis
Species: Rattus norvegicus
Database: Gene Ontology annotations
Description: The process in which the anatomical structure of the cranial nerves are generated and organized. The cranial nerves are composed of twelve pairs of nerves that emanate from the nervous tissue of the hindbrain. These nerves are sensory, motor, or mixed in nature, and provide the motor and general sensory innervation of the head, neck and viscera. They mediate vision, hearing, olfaction and taste and carry the parasympathetic innervation of the autonomic ganglia that control visceral functions.
Identifier: GO:0021602
Parent terms: is a anatomical structure morphogenesis; part of cranial nerve development
Child terms with annotated genes: abducens nerve morphogenesis (2); cranial nerve formation (12); cranial nerve structural organization (13); facial nerve morphogenesis (12); glossopharyngeal nerve morphogenesis (4); hypoglossal nerve morphogenesis (1); oculomotor nerve morphogenesis (2); olfactory nerve morphogenesis (3); optic nerve morphogenesis (6); trigeminal nerve morphogenesis (5); trochlear nerve morphogenesis (1); vagus nerve morphogenesis (2); vestibulocochlear nerve morphogenesis (8)
Aspect: biological process
Evidence codes: IEA electronic annotation; ISO sequence orthology

Genes annotated directly (3):
- Cited2 (Cbp/p300 interacting transactivator with ED-rich tail 2): acts upstream of or within, ISO
- Plxna4 (plexin A4): acts upstream of or within, ISO
- Plxna1 (plexin A1): involved in, IEA

Further genes annotated to more specific terms (30):
Adarb1 Atp8b1 Chrnb2 Dmd Egr2 Ephb1 Ephb2 Gli3 Hoxa1 Hoxa3 Hoxb1 Hoxb2 Hoxb3 Hoxd3 Kcna2 LOC100360522 Mafb Neurog1 Nrp1 Nrp2 Pax2 Phox2a Plxna3 Rplp1 Sema3a
Sema3f Six1 Tbx1 Tfap2a Tifab
